Antisynthetase Syndrome
Homo sapiens, Harmonizome dataset DisGeNET Gene-Disease Associations

Link: https://www.disgenet.org/browser/0/1/0/C2609059
Set type: disease
Association: gene-disease associations curated from genetic association studies
Measurement: genetic association by data aggregation from genome-wide association and other genetic association studies

Genes (8):
TRIM21, PRTN3, SLC2A10, CD40LG, COL4A5, NCR3, HARS1, HARS2
